Organism: Saccharomyces cerevisiae S288C
Source: Alliance of Genome Resources disease annotations
Evidence codes: IEA electronic annotation

Associated genes (1):
- PMC1 (calcium-transporting ATPase PMC1): implicated via orthology, IEA based on ATP2B1 (Hsa)

Disease: autosomal dominant intellectual developmental disorder 66
An autosomal dominant intellectual developmental disorder characterized by global developmental delay with mildly to moderately impaired intellectual development and mild speech delay that has material basis in heterozygous mutation in the ATP2B1 gene on chromosome 12q21.
Identifier: DOID:0061039
Synonyms: ATP2B1-RELATED DISORDER; autosomal dominant mental retardation 66; MRD66
Parent terms: is a autosomal dominant intellectual developmental disorder
